Organism: Homo sapiens
Source: Gene Ontology annotations
Aspect: biological process
Evidence codes: IBA biological aspect of ancestor; IDA direct assay; IEA electronic annotation; IMP mutant phenotype; ISS sequence or structural similarity

Genes annotated directly (16):
- AGRN (agrin): involved in, IDA PMID:15340048; IMP PMID:9151673; IEA; IBA
- CD53 (CD53 molecule): involved in, IDA PMID:35767951
- DVL1 (dishevelled segment polarity protein 1): involved in, ISS
- FLNA (filamin A): involved in, IDA PMID:10692483
- GRIK2: involved in, IEA
- ITGA4 (integrin subunit alpha 4): involved in, IMP (has input ITGB7; happens during integrin-mediated signaling pathway) PMID:23986478
- ITGAL (integrin subunit alpha L): involved in, IMP PMID:19029120
- ITGB1BP1 (integrin subunit beta 1 binding protein 1): involved in, ISS; IEA
- ITGB2 (integrin subunit beta 2): involved in, IMP PMID:19029120
- ITGB7 (integrin subunit beta 7): involved in, IMP (has input ITGA4; part of integrin-mediated signaling pathway) PMID:23986478
- MADCAM1 (mucosal vascular addressin cell adhesion molecule 1): involved in, IDA (has input integrin alpha4-beta7 complex) PMID:23986478
- MAGI2 (membrane associated guanylate kinase, WW and PDZ domain containing 2): involved in, ISS; IBA
- PICK1 (protein interacting with PRKCA 1): involved in, ISS; IBA
- PIGR: involved in, IDA PMID:22022593
- PTN (pleiotrophin): involved in, IDA PMID:27445335
- THY1 (Thy-1 cell surface antigen): involved in, ISS

Genes annotated directly: involved in, IBA (5):
LRRC7, DLG1, DLG2, SCRIB, DLG3

Further genes annotated to more specific terms (16):
- CDH2 (cadherin 2)
- NRXN1 (neurexin 1)
- SHANK3 (SH3 and multiple ankyrin repeat domains 3)
- FNTA (farnesyltransferase, CAAX box, subunit alpha)
- GPHN (gephyrin)
- DLG4 (discs large MAGUK scaffold protein 4)
- NLGN1 (neuroligin 1)
- RAPSN
- LHFPL4 (LHFPL tetraspan subfamily member 4)
- APOE (apolipoprotein E)
- DNAJA3 (DnaJ heat shock protein family (Hsp40) member A3)
- SHISA7 (shisa family member 7)
- MUSK
- LRP4
- NRXN2 (neurexin 2)
- RELN (reelin)

GO term: receptor clustering
The receptor metabolic process that results in grouping of a set of receptors at a cellular location, often to amplify the sensitivity of a signaling response.
Identifier: GO:0043113
Parent terms: is a protein localization to membrane
Child terms with annotated genes: skeletal muscle acetylcholine-gated channel clustering (5); neurotransmitter-gated ion channel clustering (9); neurexin clustering involved in presynaptic membrane assembly (1); neuroligin clustering involved in postsynaptic membrane assembly (3)
